Organism: Homo sapiens
Source: TISSUES (Jensen lab), knowledge channel; confidence from 1 to 5
Aspect: BrendaTissueOBO

Genes annotated directly: confidence 4, UniProtKB-RC (8):
- CDH1 (cadherin 1)
- EMC8 (ER membrane protein complex subunit 8)
- FGFBP1 (fibroblast growth factor binding protein 1)
- FGFBP2 (fibroblast growth factor binding protein 2)
- JUP (junction plakoglobin)
- MS4A3 (membrane spanning 4-domains A3)
- MYD88 (MYD88 innate immune signal transduction adaptor)
- TRPT1 (tRNA phosphotransferase 1)

Term: mucoepidermoid carcinoma cell
Mucoepidermoid carcinoma (MEC) is the most common primary salivary gland-type tumour of the lung. It arises from the excretory ducts of the bronchial mucosa.
Identifier: BTO:0005264
Parent terms: is a lung cancer cell
